Transcription factor: RFX1 (Rfx1p)
Organism: Saccharomyces cerevisiae
Source: TFLink, small- and large-scale evidence

Targets (739):
AAD15, AAP1, ABM1, ACO1, ACS1, ADH2, ADH4, ADY2, AFG3, AFR1, AFT1, AHP1, AIM17, AIM19, ALD3, ALD5, ALF1, ALG1, ALG13, ALR1, ALT1, ANR2, APC11, APC9, APL3,
APL5, APP1, AQY2, ARE2, ARG1, ARG3, ARN1, ARN2, ARO1, ARO10, ARO9, ARP6, ARX1, ASE1, ASN1, ASP3-1, ASP3-2, ASP3-3, ASP3-4, ATC1, ATF1, ATF2, ATG12, ATG15, ATG23,
ATG31, ATG33, ATG5, ATG7, ATH1, ATP15, ATP2, ATP5, ATP8, ATX1, AUS1, AVL9, AVO1, AVT6, BAG7, BAP2, BAT1, BAT2, BCD1, BCK2, BFR1, BIM1, BIO4, BIT61, BLM10,
BMT2, BRO1, BRR2, BSC1, BSC6, BSP1, BTN2, BUD27, BUL1, CAD1, CAF16, CAT2, CBP1, CBS2, CCE1, CCT6, CCW12, CCW22, CDC21, CDC23, CDC34, CDC42, CDC48, CDC8, CFT1,
CHO2, CHS1, CIN4, CIN5, CIT1, CIT2, CIT3, CKB2, CLF1, CLN1, CLN2, CMC4, CMD1, CNA1, COA2, COQ3, COQ4, COS10, COS12, COS6, COT1, COX11, COX12, COX4, COX8,
CPR2, CRF1, CRP1, CRR1, CSM2, CST26, CST6, CTF4, CTF8, CTK1, CTR86, CTS1, CUE4, CUP2, CUR1, CWC2, CYC1, CYC2, CYC7, DAD1, DAS1, DBP2, DBP7, DCD1, DDR2,
DDR48, DHR2, DIA1, DIF1, DIP5, DLD3, DOG1, DPH1, DPH5, DRN1, DSE1, DSE2, DSE3, DSF1, DSK2, DSN1, DUG1, DUR3, EBP2, ECL1, ECM13, ECM21, ECM29, ECM5, EDS1,
EEB1, EFM6, ELA1, EMC2, EMW1, ENA2, ENT3, ERB1, ERG27, ERG28, ERG3, ERG4, ERO1, ERV2, ERV25, ESBP6, EST1, EXG1, FAA4, FAR1, FCY2, FDH1, FEN2, FES1, FIT2,
FIT3, FMC1, FMN1, FPS1, FRD1, FRE1, FRQ1, FRT1, FSH1, FSH3, FUB1, FUS1, FYV4, GAL2, GAL3, GAS2, GCD1, GCN3, GCR1, GCR2, GCS1, GID7, GID8, GIM3, GLC7,
GLR1, GMH1, GPI12, GPM3, GPP1, GPP2, GRE2, GRX5, GRX8, GTR2, GTT3, GUP2, GYL1, HEH2, HEM13, HEM4, HFD1, HMF1, HMLALPHA1, HMLALPHA2, HMRA2, HMS1, HOM3, HOS2, HOT13,
HPF1, HRD1, HRK1, HRT1, HSC82, HSP104, HSP12, HSP33, HSP42, HSP60, HSP82, HUA2, HUG1, HXK1, HXT1, HXT10, HXT11, HXT13, HXT14, HXT17, HXT8, HXT9, HYR1, IAH1, IBA57,
IBD2, ICS3, ICT1, IDH1, IDP2, IDS2, IES6, IGD1, IGO2, IKS1, ILV2, IMA2, IMA5, IMP4, INA17, INM2, INN1, INO1, INO4, INP53, IPI3, IPL1, IRC15, IRC19, IRC24,
IWR1, IZH4, KEL2, KIP1, KNH1, KRE1, KRS1, KSH1, LAA1, LAG2, LAM1, LCB3, LCB5, LCL1, LDB7, LEE1, LEU1, LHS1, LOT6, LPP1, LSM1, LSM5, MAG2, MAK11, MAK31,
MAL31, MAL32, MATALPHA2, MBP1, MCA1, MCD4, MCM5, MDM38, MEH1, MER1, MET14, MET4, MEX67, MF(ALPHA)1, MFT1, MGA1, MGA2, MIC27, MIR1, MKK1, MLS1, MMT1, MNN1, MNT4, MOH1,
MRH1, MRP10, MRP17, MRP2, MRP7, MRPL28, MRS2, MRX12, MSC6, MSG5, MSH5, MSH6, MSL1, MSS1, MTG1, MTG2, MTR4, MUP1, MUS81, NAB3, NAM2, NAN1, NDI1, NDT80, NET1,
NMA1, NOG2, NPL3, NPL6, NPT1, NQM1, NRG1, NRP1, NSR1, NTH1, NUP192, NUP2, OAC1, OAR1, ODC1, OLA1, OMA1, OPY1, OPY2, ORC6, ORT1, OSH3, OSM1, OST4, OYE2,
PAC1, PAD1, PAU1, PAU11, PAU12, PAU13, PAU14, PAU16, PAU17, PAU18, PAU20, PAU23, PAU3, PAU4, PAU8, PCL1, PCL5, PDC1, PDE2, PDH1, PDR17, PDR5, PEF1, PEP7, PEP8,
PET117, PET9, PEX25, PEX3, PFD1, PFK27, PGA2, PGU1, PHM6, PHO11, PHO12, PHO3, PHO89, PIN4, PIR3, PKH1, PLB2, PLP2, PML1, PMP1, POL1, POR1, POS5, PPE1, PPT1,
PRB1, PRE1, PRE3, PRE5, PRI1, PRM1, PRM10, PRM15, PRM4, PRM5, PRP22, PRP4, PRP42, PRP45, PRY3, PSD1, PSD2, PSF1, PSK2, PTP1, PUF6, PUG1, PUP3, PUS5, PZF1,
QCR10, QCR9, QDR1, RAD16, RAD23, RAD51, RAD54, RAD61, RAD7, RCE1, RCF2, RCK1, RCL1, RCN2, RCR1, RDI1, RDL1, RDR1, RDS1, REA1, REE1, REH1, RFM1, RFX1, RGI2,
RIB3, RIB5, RIB7, RIO1, RIX7, RKR1, RMD5, RNA1, RNH202, RNR2, RNR3, RNR4, RNT1, ROG3, ROY1, RPA135, RPA190, RPA34, RPC34, RPL14B, RPL18A, RPL18B, RPL20A, RPL20B, RPL22B,
RPL26B, RPL29, RPL31A, RPL33B, RPL34A, RPL37B, RPL4B, RPL8B, RPL9B, RPN3, RPO31, RPP1B, RPS14A, RPS15, RPS21B, RPS22B, RPS26B, RPS30B, RPS8A, RPT2, RPT4, RRG8, RRP17, RRP45, RRT13,
RSC3, RSM24, RSM26, RTA1, RTC1, RTC3, RTF1, RTS2, RTS3, RTT106, RTT107, RTT109, SAE3, SAM3, SBH1, SBP1, SCC2, SCS7, SEC1, SEC12, SEC21, SEC6, SEC8, SFG1, SFK1,
SHE3, SHH3, SHR5, SIA1, SIP4, SIP5, SIS1, SIT1, SIZ1, SKI3, SLH1, SLI1, SMC3, SMF3, SMX3, SND1, SNF12, SNF4, SNG1, SNO4, SNP1, SNQ2, SNT2, SNU114, SOF1,
SOK2, SOL1, SOL4, SPC3, SPE1, SPG1, SPI1, SPL2, SPO16, SPO73, SPO77, SPP41, SPR28, SPT2, SPT20, SPT6, SPT8, SQS1, SRB4, SRB5, SRD1, SRN2, SRP1, SRP101, SRT1,
SRV2, SSA1, SSA2, SSA4, SSB1, SSE1, SSE2, SSF2, SSS1, SSY1, STE14, STF1, STI1, STR3, SUM1, SUN4, SUR2, SUR7, SUT2, SWI1, SYS1, TAH11, TAO3, TCM62, TDA1,
TED1, TFB2, TFS1, THP3, TIF35, TIM22, TIP41, TIR1, TIR3, TIR4, TKL1, TMA7, TMC1, TOM22, TOS3, TOS4, TOS8, TPP1, TRA1, TRM13, TRM8, TRS31, TSL1, TSR1, TUB3,
TVP23, TWF1, TY1B-PL, TY2B-DR1, TY2B-DR3, TY2B-LR1, TY2B-OR1, TYR1, UAF30, UBP12, UBP5, UBR2, UBX3, UFD2, UFE1, UME6, UPC2, URA3, URM1, USE1, UTP20, VAB2, VBA2, VBA3, VHT1,
VID24, VOA1, VPH1, VPS1, VPS27, VPS30, VPS74, VTC1, WHI2, WHI3, WHI4, WSC4, WTM2, YAP6, YAP7, YAT2, YBT1, YCK1, YEF1, YEF3, YEH1, YEN1, YET1, YET2, YFT2,
YIG1, YIP1, YOP1, YPC1, YPS1, YPS3, YPT10, YRO2, YRR1, YSA1, YSY6, YTA12, ZPR1, ZRT1
